# PMC10967848__F1

Organism: Homo sapiens
Source: Harmonizome dataset PFOCR Pathway Figure Associations 2024
Set type: pathway
Association: protein-pathway associations extracted from figures in published literature
Measurement: association by literature curation

Representation of metabolic pathways of lipoprotein (Pathway Figure Optical Character Recognition, )

Genes (9):
- ABCA1 (ATP binding cassette subfamily A member 1)
- APOA1 (apolipoprotein A1)
- APOC2 (apolipoprotein C2)
- APOC3 (apolipoprotein C3)
- LCAT (lecithin-cholesterol acyltransferase)
- LDLR (low density lipoprotein receptor)
- LPL (lipoprotein lipase)
- MTTP (microsomal triglyceride transfer protein)
- PLTP (phospholipid transfer protein)

Study: PMC10967848
Link: https://pfocr.wikipathways.org/figures/PMC10967848__F1.html
